Term: ICD10:I42
Species: Homo sapiens
Database: DISEASES (Jensen lab), knowledge channel; confidence from 1 to 5

Genes annotated directly: confidence 5, MedlinePlus | confidence 4, UniProtKB-KW (59):
- ACTC1 (actin alpha cardiac muscle 1)
- ACTN2 (actinin alpha 2)
- AKAP9 (A-kinase anchoring protein 9)
- BAG3 (BAG cochaperone 3)
- BAG5 (BAG cochaperone 5)
- CALM1 (calmodulin 1)
- CALM2 (calmodulin 2)
- CALR3 (calreticulin 3)
- CAV3 (caveolin 3)
- CSRP3 (cysteine and glycine rich protein 3)
- CTNNA3 (catenin alpha 3)
- DES (desmin)
- DMD (dystrophin)
- DSC2 (desmocollin 2)
- DSG2 (desmoglein 2)
- DSP (desmoplakin)
- DTNA (dystrobrevin alpha)
- FLII (FLII actin remodeling protein)
- FLNC (filamin C)
- JPH2 (junctophilin 2)
- JUP (junction plakoglobin)
- KCNE1 (potassium voltage-gated channel subfamily E regulatory subunit 1)
- KCNH2 (potassium voltage-gated channel subfamily H member 2)
- KCNJ2 (potassium inwardly rectifying channel subfamily J member 2)
- KCNJ5 (potassium inwardly rectifying channel subfamily J member 5)
- KCNQ1 (potassium voltage-gated channel subfamily Q member 1)
- LDB3 (LIM domain binding 3)
- LMNA (lamin A/C)
- LMOD2 (leiomodin 2)
- MIB1 (MIB E3 ubiquitin protein ligase 1)
- MYBPC3 (myosin binding protein C3)
- MYH7 (myosin heavy chain 7)
- MYL2 (myosin light chain 2)
- MYL3 (myosin light chain 3)
- MYOZ2 (myozenin 2)
- MYZAP (myocardial zonula adherens protein)
- NEXN (nexilin F-actin binding protein)
- PKP2 (plakophilin 2)
- PLN (phospholamban)
- PRDM16 (PR/SET domain 16)
- PRKAG2 (protein kinase AMP-activated non-catalytic subunit gamma 2)
- RBM20 (RNA binding motif protein 20)
- RPL3L (ribosomal protein L3 like)
- RYR2 (ryanodine receptor 2)
- SCN4B (sodium voltage-gated channel beta subunit 4)
- SCN5A (sodium voltage-gated channel alpha subunit 5)
- SNTA1 (syntrophin alpha 1)
- TAFAZZIN (tafazzin, phospholipid-lysophospholipid transacylase)
- TBX20 (T-box transcription factor 20)
- TCAP (titin-cap)
- TGFB3 (transforming growth factor beta 3)
- TMEM43 (transmembrane protein 43)
- TNNC1 (troponin C1, slow skeletal and cardiac type)
- TNNI3 (troponin I3, cardiac type)
- TNNI3K (TNNI3 interacting kinase)
- TNNT2 (troponin T2, cardiac type)
- TPM1 (tropomyosin 1)
- TTN (titin)
- VCL (vinculin)

Genes annotated directly: confidence 4, UniProtKB-KW (63):
CAP2 SHMT2 ZFPM2 MYLK2 LAMA4 MYH6 NPPA MT-ATP6 SLC25A4 MT-CYB ANK2 RRAGD PPCS RNF220 TSFM RAF1 SDHA SCO2 ABCC9 KIF20A CALM3 EYA4 RRAGC TMPO MAP2K2
AGK GET3 FKRP CDH2 GJA5 EMD FNIP1 GTPBP3 SLC6A6 GRM7 PSEN2 VEZF1 KRAS GATAD1 TBX5 SGCD MT-ATP8 OPA1 KLHL24 CACNA1C BRAF CORIN KCNE2 MYPN PPP1R13L
MTO1 GATA4 DNAJC19 FHOD3 FKTN CRYAB MAP2K1 NDUFB11 MYO6 AARS2 ACADVL ALPK3 PSEN1

Genes annotated directly: confidence 5, MedlinePlus (5):
- MYLK3 (myosin light chain kinase 3)
- NRAP (nebulin related anchoring protein)
- HCN4 (hyperpolarization activated cyclic nucleotide gated potassium channel 4)
- PLEKHM2 (pleckstrin homology and RUN domain containing M2)
- PPA2 (inorganic pyrophosphatase 2)
